Organism: Homo sapiens
Source: ChEA3 tissue library, liver
Content: genes co-expressed with the factor in samples of this tissue

Co-expressed genes (300):
AL353898.1, AC110926.4, RP11-339B9.1, NACA4P, MYT1L, P2RX5-TAX1BP3, UQCRHL, MGC2752, AL354828.2, RPS6P20, MRPS17P1, RP11-2I17.1, RP11-124D2.7, RP11-566K19.12, TERB1, GAPDHP72, AC009967.3, RP5-859M6.1, RP13-198D9.4, ZNF556, UBA52P6, BCL2L15, HMGB1P39, FTH1P4, RNF222,
RBM22P2, PRELID1P1, RPS6P25, CIMIP2A, UBBP4, ELOCP33, AC011933.2, LA16C-3G11.7, RP11-288E14.2, EIF4A1P4, AL354828.1, RPL24P2, ATP1A4, E2F3P2, ATP5F1EP2, CCDC74BP1, AC018738.2, ZNF90P3, DUSP28, AC010886.2, AC012454.4, IGHVII-20-3, C9orf85, GAPDHP1, TECRP1,
CFAP97D1, C14orf39, GAPDHP38, RP11-229P13.2, DRAXIN, GAPDHP21, ACTBP2, LRRD1, RP11-208P4.1, AC069542.1, RP11-681N23.1, SENP3-EIF4A1, RP11-408P14.1, GAPDHP61, NUDT19, EEF1B2P4, RP11-809N15.3, CTC-539A10.7, UQCRFS1P1, MAP1LC3B2, ACTBP11, C1orf167, NACA3P, MED18, PSPN,
CACYBPP2, TLL2, BANF1P3, RP11-420H19.3, ABITRAM, MAP1LC3C, RP11-889L3.4, GAPDHP65, ACTG1P1, RPL23AP49, POTEKP, CMB9-22P13.1, CTD-2521M24.4, CTC-512J14.7, GAPDHP40, IGHVII-30-43, ACTG1P19, PSMD10, ZNF716, GAPDHP44, MTFMT, EIF4A1P10, BECN1, GAPDHP2, CTD-2014B16.2,
RNASEK-C17orf49, POLR3K, AC074019.2, CFAP74, RPL12P38, RP11-570L14.1, GAPDHP63, RPL36A-HNRNPH2, NPM1P6, AC073264.10, PHKG1, HSPD1P6, ZNF90, RP11-486A14.1, TECR, RP11-648O15.1, RP11-234B24.6, SLC24A2, DIRAS2, VASH2, TMPRSS12, AKIP1, RPL23AP24, GAPDHP60, SFR1,
PABIR3, RP11-692N5.2, TSLIG3C, EIF3FP3, FTLP3, AC005480.1, ZNF554, MYCBP, ACTBP9, GAPDHP71, AGR2, SPACA9, SNRPEP2, IHO1, AP5S1, INGX, RP5-961K14.2, GAPDHP62, TMEM145, RP11-64K7.1, POMZP3, LDHAP4, RP3-507I15.1, EIF2S2P4, PABPC3,
MORN3, RP11-297L17.6, GOT2P2, TMEM17, RP11-706O15.8, LRRC36, GAPDHP73, SUMO2, RPL3P2, BIK, CTB-102L5.4, TUBBP1, DEGS2, RPL5P8, RPL23AP74, AP1S3, UBBP1, RP11-122G18.7, MSL3B, RPL23AP12, RP11-270M14.1, AL360294.1, CTD-2132N18.3, ZNF99, HDAC8,
MANSC1, LDHAP7, MRPL48, RP11-77H9.1, AC105339.1, CTC-260F20.3, ARHGEF39, TIMM23, ATG10, GAPDHP68, CTD-2073O6.1, SHC1P2, GDF9, EEF1GP1, SLC25A5P1, RP11-665C16.9, CTRC, PSENEN, ERN2, AP006285.1, AP006285.2, RP11-345J13.1, ACTG1P20, EEF1A1P14, ACTG1P12,
NME7, ODCP, DNAAF10, NANOG, ATF4P1, ATF4P2, MRPS36P1, ZNF283, C19orf33, CFL1P4, KRT8P42, RP11-586D19.1, RP11-24B13.2, TRIM7, CDHR4, RPL23AP58, MIEN1, TSPAN8, EIF5AL1, ANKRD62, UBA52P7, WDR73, RPL13AP20, KRT8P45, AC016739.2,
ATP5MC3, HAP1, CETN2, HMGB1P5, YWHAZP6, ATP5MJ, GABARAPL2, KRTAP9-6, CACNG8, SLC52A1, RP3-499B10.3, AC004953.1, RP1-232L24.4, KRT18P59, RP11-114H7.1, ACTG1P11, ACTG1P2, TUBA4B, TUBBP2, RP11-310N16.1, PDZD7, CYSTM1, METTL2B, DISP2, DSTNP2,
SLITRK5, TMSB4XP4, HSP90AB2P, GAPDHP69, AC007679.1, RP11-307A17.2, MKRN9P, MPV17, TSPO, PCDH11Y, ANKRD19P, RPL39L, TFF1, ELOF1, SELENOW, LPAR5, MTND4P30, GMDS, IZUMO2, FTH1P16, C1orf174, TUBB2BP1, BNIP3P28, SLC61A1, CHST6,
RAC1P2, CH17-60O17.11, IGHVII-44-2D, RP11-575C1.1, CTD-2192J16.20, RSPH9, RAB11A, RP11-378G13.2, ZNF713, OR7D2, SNAPIN, MTCO1P25, NPFFR1, RP11-364L4.1, PLA2G2C, ZNF669, AIPL1, TXNDC17, RP11-447H19.1, AC019109.1, CENPBD2P, SPCS2P4, ALDOAP2, FRG1BP, EXOSC3P1

Transcription factor: ZIM3 (zinc finger imprinted 3)
